Organism: Candida dubliniensis CD36
Source: Gene Ontology annotations
Aspect: molecular function
Evidence codes: IEA electronic annotation

Genes annotated directly (3):
- CD36_82040 (uncharacterized protein): enables, IEA
- NIT2 (putative hydrolase): enables, IEA
- YDC1 (alkaline dihydroceramidase): enables, IEA

Further genes annotated to more specific terms (6):
HDA1 RPD31 CD36_02540 DAC1 HST1 CD36_43940

GO term: hydrolase activity, acting on carbon-nitrogen (but not peptide) bonds, in linear amides
Catalysis of the hydrolysis of any non-peptide carbon-nitrogen bond in a linear amide.
Identifier: GO:0016811
Parent terms: is a hydrolase activity, acting on carbon-nitrogen (but not peptide) bonds
Child terms with annotated genes: ureidoglycolate hydrolase activity (1); N-acetylglucosamine-6-phosphate deacetylase activity (1); protein-malonyllysine demalonylase activity (1); histone deacetylase activity, hydrolytic mechanism (3)
